GO term: threonyl-tRNA aminoacylation
Species: Caenorhabditis elegans
Database: Gene Ontology annotations
Description: The process of coupling threonine to threonyl-tRNA, catalyzed by threonyl-tRNA synthetase. The threonyl-tRNA synthetase is a class-II synthetase. The activated amino acid is transferred to the 3'-OH group of a threonine-accetping tRNA.
Identifier: GO:0006435
Parent terms: is a tRNA aminoacylation for protein translation
Aspect: biological process
Evidence codes: IBA biological aspect of ancestor; IEA electronic annotation

Genes annotated directly (1):
- tars-1 (Threonine--tRNA ligase, cytoplasmic;threonine--tRNA ligase): involved in, IEA; IBA
